# follicle

Organism: Homo sapiens
Source: Harmonizome dataset GeneRIF Biological Term Annotations
Set type: biological term
Association: gene-biological term associations from literature-supported statements describing functions of genes
Measurement: association by literature curation

Genes (158):
INHBB, KRT19, LEF1, BCL2, LAMC1, PAEP, TGM3, DICER1, CDSN, ZP1, MIR18B, KDR, DLX3, AGTR2, FLCN, LAMB1, LAMA5, NTRK1, MSX2, PTGER2, AR, PTGER4, KIT, MMP7, ADCYAP1,
S100A4, CSF3, KRT31, POMC, SMO, LPAR6, PTGER3, WNT10A, NR3C2, TIMP1, AMHR2, ACVR2A, INHBA, SHBG, KLRK1, NGF, CTBP1, ZP2, FGF13, PDCD1, SPP1, DSG4, PTGDR, GPR3, DLX5,
INSR, SP1, CDH1, TP63, TIMP3, PDGFB, EGFR, FSHR, FIGLA, MME, BCL2L1, ESR2, KRT35, DDX4, CGB3, FGF10, BDNF, AMH, LHX3, CDH3, RSPO2, SOS1, DSG3, BMP2, FOXL2,
IL10, UCN, PGRMC1, TNF, SP7, MAPK1, LCAT, FOXN1, VDR, EGF, VEGFA, IL1A, NPPA, TGFB2, GAS1, GNL3, NTRK2, TGFB1, GLI3, GLI1, PTCH1, TSC2, TCF3, MSRA, NRTN,
APOE, RLN1, BMP15, ADIPOQ, NOBOX, NES, RELA, HPGD, SMAD2, SPRY2, LTF, CXCL12, CCN2, KRT40, STS, IGF1, KCNQ4, CTNNB1, FGF9, LHCGR, AKT1, BOK, CTSL, PRL, TBXA2R,
ZP3, WNT4, CGA, FOXE1, TGM5, PROM1, KRT73, LRP5, KRT39, ITGB1, CD200, KRT74, RUNX2, EDN1, MCM8, DSG2, RET, ASTL, BMP6, MSRB2, FOXO3, TP53, KRT15, ACVR2B, DKK3,
CSF1, CRH, AGTR1, CSPG4, NFKB1, KITLG, CDH2, GDNF
